Organism: Sus scrofa
Source: Gene Ontology annotations
Aspect: biological process
Evidence codes: IEA electronic annotation

Genes annotated directly (2):
- TGM2 (transglutaminase 2): involved in, IEA
- RAP1GDS1 (Rap1 GTPase-GDP dissociation stimulator 1): involved in, IEA

GO term: negative regulation of endoplasmic reticulum calcium ion concentration
Any process that decreases the concentration of calcium ions in the endoplasmic reticulum.
Identifier: GO:0032471
Synonyms: endoplasmic reticulum calcium ion concentration reduction; ER calcium ion concentration reduction; reduction of calcium ion concentration in endoplasmic reticulum; reduction of calcium ion concentration in ER; reduction of endoplasmic reticulum calcium ion concentration; reduction of ER calcium ion concentration
Parent terms: is a endoplasmic reticulum calcium ion homeostasis
